Transcription factor: ZNF649 (zinc finger protein 649)
Species: Homo sapiens
Database: ChEA3 tissue library, all tissues
Content: genes co-expressed with the factor in samples of this tissue

Co-expressed genes (300):
ZFP42, PHC1, AASS, USP44, DNMT3B, RP11-100G15.7, L1TD1, TERF1, NLGN4X, ABHD12B, TRIM71, SINHCAF, SLC7A3, VRTN, NANOG, RP11-456J20.1, SNRPN, UGP2, C13orf42, CRIPTO, ZNF614, RNFT1P3, PRDM14, ZNF195, ZNF281,
DPYSL2, CD24, FRMPD4, MSH2, LIN28A, IDH1, ESCO1, AC104304.4, LDHB, NR6A1, CNMD, HHLA1, CCDC138, AK4, APELA, ADD2, LRRN1, SEPHS1, TET1, XRCC5, CXADR, ZNF121, PTPDC1, JARID2, SLC16A1,
NASP, PPAT, ZSCAN10, DNMT3A, SET, PPIP5K2, CBX5, SEMA6A, ANKRD18CP, RP11-277E18.2, NUP54, ADGRL2, SALL2, LUZP2, RP11-240B13.2, SKIL, GULP1, ELOVL6, POLR3G, LIN28B, EIF4E, ZNF93, DPPA4, SLC39A10, PTBP2,
ZNF732, ZNF587B, VASH2, PSAT1, NANOGP8, BEND3, SLC6A15, G3BP1, MKLN1, POU5F1, FLVCR1, ZNF826P, ZNF286A, NPM1, FDFT1, AC009502.1, CLN8, TGIF1, SRP9, BCAT1, JADE1, HNRNPA1, PHB1P19, PODXL, PSIP1,
ENAH, FHIP1A, LSM12, SALL4, DNAJA2, SUMO1, KPNA2, HMGB3, DCP2, HSP90AB1, WNK3, HELLS, MORF4L1, ZNF253, FNBP1L, TRIM24, ZNF714, GPR176, CRIPTO3, ZNF577, RANP4, FZD7, ZNF462, MYH10, USP9X,
SRSF3, RBPMS2, EPHA1, GCNT2, ZNF670, HNRNPC, IGF2BP3, ZNF814, PAICS, ZNF300, STRAP, VSIG10, ANOS1, ZNF226, LRRK1, QTRT2, ZNF138, HLA-DPB2, HNRNPDL, PHC1P1, NUP35, ZNF273, DCAF13, CDCA7L, AZIN1,
GTF2E1, ORC3, RP11-403F21.4, CTD-2323K18.2, ILF2, KLHL7, GABRB3, TTC5, TLK1, SMC3, KLHL23, GDI2, ZNF770, FRAS1, WDHD1, RP11-576C12.1, CCNG1, DEPDC1B, ACAT2, ARID3B, ADH5, LRP6, RP3-520B18.1, NAA15, RP11-851M3.1,
BAG4, SP4, CCNC, CLDN6, JMJD1C, NUP107, N4BP2, MDN1, BUB1B, PSMD11, TEX10, FGF13, ZNF667, SMARCE1, HDAC2, ZNF738, NLN, CECR2, NREP, MTA3, TRIM59, PGBD2, C2CD4D, ZMAT4, TIMCC,
HACD3, TCF7L1, RASL11B, LRRTM4, APEX1, UTP20, ZNF134, ZNF460, ZNF527, FUBP1, RO60, PTPRG, SSB, CTD-2311M21.2, AMD1, CSNK2A1, ZIC2, MAPK6, ZNF146, AGO1, RPL39L, ZNF589, ZNF730, GPC4, GLB1L3,
PAFAH1B2, ACVR2B, FAM169A, MRPL42, CTTNBP2, PSAT1P1, C18orf54, ZIK1, ZIC5, EIF4EP2, GLDC, ZNF525, TTK, ZWILCH, SRSF10, FIRRM, ZIC3, PSMB5, GFPT2, RP11-606P2.1, CYP2S1, UBE2G1, RBBP4, LOC102724560, BEND4,
MAD2L2, MIS18A, PSMA3, G3BP2, ZNF761, TDRP, IGF2BP1, HMGB1, AQR, TDRD1, NAE1, KLK2, TENT5B, RP11-313J2.1, GLMN, ZNF675, ZNF91, RSPRY1, SUPT16H, GINS1, PRPF40A, PDHB, THRAP3, RANBP17, ZMYND8,
TMPRSS11F, GAN, MAD2L1, CBX3P3, PIMREG, DLGAP5, MTF2, TGIF2, TMEM167A, REST, FCF1P5, PARPBP, ZNF721, PCYT1B, FOLH1B, NUDT15, CSRP2, JAKMIP2, PAWR, TRIML2, CCNT2, ZNF280C, FKBP3, GTPBP4, DHX36
